# Glutamate Overdose and Aura Effect in Migraine Type 1

Organism: Homo sapiens
Source: Enrichr library Elsevier Pathway Collection
Set type: genes taking part in a curated pathway
Resource: http://www.transgene.ru/disease-pathways/

Genes (21):
CACNA1A, CACNA2D2, CACNB4, CACNG2, CAMK2A, GLS, KCNMA1, PLA2G4A, SLC17A6, SLC17A7, SLC17A8, SLC1A2, SLC1A3, SLC1A5, SLC38A1, SLC38A3, SLC7A6, SNAP25, SNAPIN, STX1A, SYT7
